Cell type: Classical monocyte, Undefined
Species: Homo sapiens
Database: CellMarker 2.0
Cell Ontology: CL:0000860
Papers: Human Monocyte Subsets and Phenotypes in Major Chronic Inflammatory Diseases. Frontiers in immunology 2019 (PMID 31543877)
Tissue: Undefined
Condition: normal

Marker genes (1):
- CD14 (CD14 molecule): experiment (PMID 31543877)
